Organism: Drosophila melanogaster
Source: FlyEnrichr library GO Biological Process 2018
Set type: genes annotated to a Gene Ontology biological process

Genes (9):
- Adsl (Adenylosuccinate lyase)
- Aps (Aps pyrophosphatase)
- awd (abnormal wing discs)
- CG11811 (uncharacterized protein)
- CG2246 (uncharacterized protein)
- dnk (deoxyribonucleoside kinase)
- Pde9 (Phosphodiesterase 9)
- PNKP (Polynucleotide kinase 3'-phosphatase)
- Prps (Phosphoribosyl pyrophosphate synthetase)

Set: nucleotide metabolic process (GO:0009117)
